GO term: mating projection septin ring
Species: Candida albicans SC5314
Database: Gene Ontology annotations
Description: A septin ring, i.e. a ring-shaped structure composed of septins and septin-associated proteins, located at the neck of a shmoo (mating projection). The septin ring in the neck of a shmoo may act as a barrier to localize mating factors in the shmoo tip.
Identifier: GO:0032175
Parent terms: is a septin ring; part of mating projection
Aspect: cellular component
Evidence codes: IEA electronic annotation

Genes annotated directly (1):
- CDC10 (septin): located in, IEA
